Organism: Aspergillus nidulans FGSC A4
Source: Gene Ontology annotations
Aspect: cellular component
Evidence codes: IBA biological aspect of ancestor

Genes annotated directly (2):
- ANIA_06554 (histone H3 family protein): part of, IBA
- hhtA (histone H3): part of, IBA

GO term: CENP-A containing nucleosome
A form of nucleosome located only at the centromere, in which the histone H3 is replaced by the variant form CENP-A (sometimes known as CenH3).
Identifier: GO:0043505
Synonyms: CenH3 containing nucleosome; CENP-S-T-W-X; CNP-T-W-S-X complex
Parent terms: is a nucleosome; part of CENP-A containing chromatin
